Organism: Nakaseomyces glabratus CBS 138
Source: Gene Ontology annotations
Aspect: molecular function
Evidence codes: IEA electronic annotation

Genes annotated directly (1):
- CAGL0H02409g: enables, IEA

GO term: RNA strand annealing activity
An activity that facilitates the formation of a complementary double-stranded RNA molecule.
Identifier: GO:0033592
Parent terms: is a single-stranded RNA binding; is a catalytic activity, acting on RNA; is a annealing activity
